Set: STRBP
Species: Homo sapiens
Database: Enrichr library BioPlex 2017
Set type: proteins that physically interact with the named protein or belong to its complex
Resource: http://bioplex.hms.harvard.edu/

Genes (27):
- APOBEC3D (apolipoprotein B mRNA editing enzyme catalytic subunit 3D)
- AURKAIP1 (aurora kinase A interacting protein 1)
- CDX1 (caudal type homeobox 1)
- CRP (C-reactive protein)
- DICER1 (dicer 1, ribonuclease III)
- ELAVL2 (ELAV like RNA binding protein 2)
- FGF8 (fibroblast growth factor 8)
- HNRNPA1 (heterogeneous nuclear ribonucleoprotein A1)
- HNRNPR (heterogeneous nuclear ribonucleoprotein R)
- ILF2 (interleukin enhancer binding factor 2)
- KLK6 (kallikrein related peptidase 6)
- LARP1 (La ribonucleoprotein 1, translational regulator)
- MRPS11 (mitochondrial ribosomal protein S11)
- MRPS15 (mitochondrial ribosomal protein S15)
- MRPS27 (mitochondrial ribosomal protein S27)
- MRPS34 (mitochondrial ribosomal protein S34)
- MRPS9 (mitochondrial ribosomal protein S9)
- NGRN (neugrin, neurite outgrowth associated)
- PPAN (peter pan homolog)
- PRKRA (protein activator of interferon induced protein kinase EIF2AK2)
- PUM2 (pumilio RNA binding family member 2)
- RALY (RALY heterogeneous nuclear ribonucleoprotein)
- SNRNP70 (small nuclear ribonucleoprotein U1 subunit 70)
- STAU2 (staufen double-stranded RNA binding protein 2)
- TARBP2 (TARBP2 subunit of RISC loading complex)
- UPF1 (UPF1 RNA helicase and ATPase)
- ZNF169 (zinc finger protein 169)
